autonomic nervous system development (GO:0048483)
Homo sapiens, miEAA, GO Annotations indirect mature

microRNAs (10):
- hsa-miR-181a-5p
- hsa-miR-181b-5p
- hsa-miR-181c-5p
- hsa-miR-181d-5p
- hsa-miR-4262
- hsa-miR-4272
- hsa-miR-543
- hsa-miR-548at-5p
- hsa-miR-7109-3p
- hsa-miR-9-3p
